Organism: Sus scrofa
Source: Gene Ontology annotations
Aspect: cellular component
Evidence codes: IBA biological aspect of ancestor; IEA electronic annotation

Genes annotated directly (3):
- NFYB: part of, IEA; IBA
- NFYA: part of, IEA; IBA
- ING2 (inhibitor of growth family member 2): part of, IEA

GO term: CCAAT-binding factor complex
A heteromeric transcription factor complex that binds to the CCAAT-box upstream of promoters; functions as both an activator and a repressor, depending on its interacting cofactors. Typically trimeric consisting of NFYA, NFYB and NFYC subunits. In Saccharomyces, it activates the transcription of genes in response to growth in a nonfermentable carbon source and consists of four known subunits: HAP2, HAP3, HAP4 and HAP5.
Identifier: GO:0016602
Parent terms: is a RNA polymerase II transcription regulator complex
